# EAR2

Organism: Homo sapiens
Source: Harmonizome dataset MotifMap Predicted Transcription Factor Targets
Set type: transcription factor
Association: target gene-transcription factor associations predicted using known transcription factor binding site motifs
Measurement: association by computational motif search

nuclear receptor subfamily 2, group F, member 6.  (NCBI Entrez Gene Database, 2063)

Genes (49):
- LY6G5B (lymphocyte antigen 6 family member G5B)
- CREBRF (CREB3 regulatory factor)
- NOP2 (NOP2 nucleolar protein)
- CRACD (capping protein inhibiting regulator of actin dynamics)
- DNAI1 (dynein axonemal intermediate chain 1)
- MDK (midkine)
- KCNJ3 (potassium inwardly rectifying channel subfamily J member 3)
- MAP7D1 (MAP7 domain containing 1)
- PKP1 (plakophilin 1)
- PDZK1 (PDZ domain containing 1)
- MAPRE2 (microtubule associated protein RP/EB family member 2)
- SLC22A7 (solute carrier family 22 member 7)
- OSER1-DT (OSER1 divergent transcript)
- APOC3 (apolipoprotein C3)
- ETFDH (electron transfer flavoprotein dehydrogenase)
- UROD (uroporphyrinogen decarboxylase)
- PAX7 (paired box 7)
- USP37 (ubiquitin specific peptidase 37)
- ANKHD1-EIF4EBP3 (ANKHD1-EIF4EBP3 readthrough)
- ESRRA (estrogen related receptor alpha)
- RTP3 (receptor transporter protein 3)
- TIMMDC1 (translocase of inner mitochondrial membrane domain containing 1)
- BCL2L13 (BCL2 like 13)
- PLEKHH3 (pleckstrin homology, MyTH4 and FERM domain containing H3)
- EEF1AKMT3 (EEF1A lysine methyltransferase 3)
- MYO1C (myosin IC)
- KLF15 (KLF transcription factor 15)
- PI4K2B (phosphatidylinositol 4-kinase type 2 beta)
- OVOL1 (ovo like transcriptional repressor 1)
- GHR (growth hormone receptor)
- GBF1 (golgi brefeldin A resistant guanine nucleotide exchange factor 1)
- STAC3 (SH3 and cysteine rich domain 3)
- ITPRID1 (ITPR interacting domain containing 1)
- BANF2 (BANF family member 2)
- RREB1 (ras responsive element binding protein 1)
- ANKS4B (ankyrin repeat and sterile alpha motif domain containing 4B)
- RAB11FIP4 (RAB11 family interacting protein 4)
- ASPA (aspartoacylase)
- SLC25A47 (solute carrier family 25 member 47)
- DDX41 (DEAD-box helicase 41)
- UBE2R2 (ubiquitin conjugating enzyme E2 R2)
- ATN1 (atrophin 1)
- SNX30 (sorting nexin family member 30)
- SLC49A3 (solute carrier family 49 member 3)
- SIX6 (SIX homeobox 6)
- EIF4G1 (eukaryotic translation initiation factor 4 gamma 1)
- MIR5193 (microRNA 5193)
- ARCN1 (archain 1 coat protein complex I subunit delta)
- TGM2 (transglutaminase 2)
